deaminase activity
Candidozyma auris, Gene Ontology annotations

Catalysis of the removal of an amino group from a substrate, producing a substituted or nonsubstituted ammonia (NH4+/NH2R).

Identifier: GO:0019239
Parent terms: is a hydrolase activity, acting on carbon-nitrogen (but not peptide) bonds
Child terms with annotated genes: adenosine deaminase activity (2); cytidine deaminase activity (1); glucosamine-6-phosphate deaminase activity (2); adenosine-phosphate deaminase activity (1)
Aspect: molecular function
Evidence codes: IEA electronic annotation

Genes annotated directly: enables, IEA (7):
- B9J08_000319
- B9J08_004289
- B9J08_005078
- CJI97_000319
- CJI97_003469
- CJI97_004351
- CJI97_005163

Further genes annotated to more specific terms (5):
B9J08_000898, CJI97_003910, CJI97_003839, B9J08_003837, CJI97_000916
